# positive regulation of secondary heart field cardioblast proliferation

Organism: Homo sapiens
Source: Harmonizome dataset GO Biological Process Annotations
Set type: biological process
Association: gene-biological process associations from curated gene annotations
Measurement: association by literature curation

Any process that activates or increases the frequency, rate or extent of cardioblast proliferation in the second heart field. A cardioblast is a cardiac precursor cell. It is a cell that has been committed to a cardiac fate, but will undergo more cell division rather than terminally differentiating. The secondary heart field is the region of the heart that will form the majority of the mesodermal component of the right ventricle, the arterial pole (outflow tract) and the venous pole (inflow tract). (Gene Ontology, GO_0072513)

Genes (4):
- EYA1 (EYA transcriptional coactivator and phosphatase 1)
- SIX1 (SIX homeobox 1)
- TBX1 (T-box transcription factor 1)
- TBX5 (T-box transcription factor 5)

Link: http://amigo.geneontology.org/amigo/term/GO:0072513
